pseudopseudohypoparathyroidism
Drosophila melanogaster, Alliance of Genome Resources disease annotations

A pseudohypoparathyroidism characterized by a lack of resistance to parathyroid hormone or other hormones along with the constellation of clinical features referred to as Albright hereditary osteodystrophy and that has material basis in a mutation resulting in loss of function of the Gs-alpha isoform of the GNAS gene on the paternal allele. This results in expression of the Gs-alpha protein only from the maternal allele.

Identifier: DOID:4183
Synonyms: Albright Hereditary Osteodystrophy without Multiple Hormone Resistance; normocalcemic pseudohypoparathyroidism; PPHP; Pseudopseudo Hypoparathyroidism; pseudo pseudohypoparathyroidism
Parent terms: is a pseudohypoparathyroidism
Evidence codes: IEA electronic annotation

Associated genes (1):
- Galphas (G protein alpha subunit s): implicated via orthology, IEA based on GNAS (Hsa), Gnas (Mmu)
